Transcription factor: CSRNP1 (cysteine and serine rich nuclear protein 1)
Species: Homo sapiens
Database: ChEA3 tissue library, fibroblast
Content: genes co-expressed with the factor in samples of this tissue

Co-expressed genes (300):
SOCS3, C11orf96, FOSB, JUNB, JUN, ATF3, ZFP36, RASD1, DUSP1, GEM, PFKFB3, EGR3, TSPAN7, HOXC12, TNFAIP3, REPS2, STUM, ITPRIP, GUCY1A1, UBD, TGFB3, NR4A1, ZFHX3, XIRP1, RHOB,
OR2I1, PER1, PPP1R15A, IRF8, CEBPB, COL10A1, NR4A3, NFKBIA, NFATC2, SLAMF8, BHLHE40, KDM6B, JUND, TEX101, OLFML2B, BMP8B, MCL1, PNRC1, ZC3H12A, ZSWIM4, CHST15, GSG1L, FMO1, CH507-42P11.8, DLL1,
LCP2, IER2, SPON1, CXCL2, SPSB1, ENPEP, KLF2, HSPA1A, MMP13, CXCL13, BARX1, TRIB1, RNF19B, DNAJB1, HAS1, TYMP, IER3, LEF1, ZIC5, IRF1, NOD2, SERPING1, COL6A5, ETS1, GBP5,
CD74, AEBP1, FMOD, TDO2, TNIP1, POU3F3, SMAD7, NFKBIZ, TNFSF10, HLA-F, PKNOX2, PHC2, ELL, XXBAC-BPG181B23.6, KIAA1217, SELP, UBE2QL1, SPARCL1, EPSTI1, CXXC4, TIPARP, CXCL9, TNN, HLA-E, PI15,
CCL3, HSPA6, DTX1, TSPAN11, BCAR1, PTPRE, MMP7, TAMALIN, DUSP5, C4A, PDZRN4, SLC25A25, ADAMTS4, TNFSF11, SPHK1, ISM1, CCN4, MAPKAPK2, GARIN4, CXCL11, GADD45B, GGT5, MIDN, PTGDR, KLF10,
ARC, IDO1, HSPA7, CEBPD, CYP7B1, MEF2D, NR4A2, GSC, NDRG1, NFKB2, ARRDC2, HIVEP3, FNDC1, CCR1, RELB, TBX3, MMP11, HTRA3, ENTPD7, FOSL2, LGALS9, TNFRSF6B, FMNL3, AFAP1L2, KLF9,
SPRY2, ARID5A, PROB1, GBP4, PIM3, CHRDL2, NKD2, TSKU, AKAP13, IGKV1-33, PPP1R18, GBP1, RNF144A, HLA-DRB4, SH2D2A, SASH3, NFATC1, PMEPA1, COL6A6, PALM2AKAP2, MFSD12, RUNX1, KLF6, SIPA1L3, MYF5,
CHSY3, GBP2, SH3PXD2B, BGN, SLED1, SDK1, ID1, IGLV3-25, SYNDIG1, RP11-57B24.2, RP11-686D22.10, ETS2, MAFB, SMURF1, ITPKC, ZNF469, LHX8, GOLM1, LST1, NFKB1, HEY2, ADAMTS2, BMP8A, GLIS3, TPBGL,
SP6, FBXL14, PPFIBP1, AC233755.1, FZD1, SLC39A14, TRAF1, ZFP36L1, ABL2, CCL19, DAPK3, RELT, HEYL, LONRF3, YBX3, RP11-603B24.2, HCK, PANX1, HLA-DRA, IGHV1-69-2, ERRFI1, COL7A1, CH507-152C13.3, VGLL4, CIMAP1B,
IGHV5-51, ERF, ICAM1, TGFB1, BHLHE41, TSPAN9, ELK1, CPXM1, GUCY1B1, SIK1, EGR1, SBNO2, IGHV1-3, BAG3, CYS1, CDR1, IGHV4-34, RNF148, PIM1, CXCL10, CASKP1, NFIL3, ST3GAL4, HIVEP2, STARD13,
PRRX1, MAP3K8, VCAM1, EGFL6, SP8, RIPK1, TNRC18P1, SEPTIN8, IGLV1-44, LGI2, BST2, PCDH19, COL5A3, HCAR2, MAFK, C4B_2, TAP1, CXCR3, SLC16A3, KIAA0040, AC010184.1, KIFC3, KRTAP21-4P, FOS, ASPN,
CCN1, APBB2, UNC5C, XXBAC-BPG116M5.17, SAMD11P1, CST7, LDLRAD4, IL4R, SUSD6, PLEK, SNAI1, HLA-V, C4B, CCDC71L, COX6CP17, BCL6, NCF4, TMEM95, LRCH1, AC005943.2, AP5B1, RP11-777B9.5, TOMM20P2, HES4, COL6A3
